# metallodipeptidase activity

Organism: Mus musculus
Source: Gene Ontology annotations
Aspect: molecular function
Evidence codes: IBA biological aspect of ancestor; IDA direct assay; IEA electronic annotation; IMP mutant phenotype; ISO sequence orthology; ISS sequence or structural similarity

Catalysis of the hydrolysis of a dipeptide by a mechanism in which water acts as a nucleophile, one or two metal ions hold the water molecule in place, and charged amino acid side chains are ligands for the metal ions.

Genes annotated directly (9):
- Adam10 (a disintegrin and metallopeptidase domain 10): enables, IMP (part of signaling receptor ligand precursor processing; occurs in plasma membrane) PMID:14993236
- Cpq (carboxypeptidase Q): enables, IEA; ISS; IBA; ISO
- Cndp2 (CNDP dipeptidase 2): enables, IDA (has input carnosine zwitterion) PMID:15749831; IDA PMID:31587987; IEA; ISO
- Adam17 (a disintegrin and metallopeptidase domain 17): enables, IMP (part of signaling receptor ligand precursor processing; occurs in plasma membrane) PMID:14993236
- Cndp1 (carnosine dipeptidase 1): enables, IDA (has input carnosine zwitterion) PMID:31587987; IEA; ISO
- Mep1a (meprin 1 alpha): enables, ISO (part of signaling receptor ligand precursor processing; occurs in plasma membrane) PMID:22923609
- Ace (angiotensin I converting enzyme): enables, ISS; IEA; ISO
- Dpep1 (dipeptidase 1): enables, IEA; ISS; ISO
- Dpep2 (dipeptidase 2): enables, IEA

Identifier: GO:0070573
Synonyms: metallo-exo-dipeptidase activity; metalloexodipeptidase activity
Parent terms: is a metalloexopeptidase activity; is a dipeptidase activity
